GOMF_GUANYL_NUCLEOTIDE_BINDING
Homo sapiens, MSigDB 2026.2.Hs, GO molecular function

guanyl nucleotide binding

Exact source: GO:0019001

Members (355):
ARL1, RHOH, KRAS, RAB41, RABL2B, GMPPB, RAB5C, ATL1, MX1, RAB31, RAB35, RAB40B, RAB25, ARF3, SAR1B, RAB4B, ADSS2, SEPTIN2, ADSS1, RAB11A, GNL1, SRPRA, RAB29, EIF2B2, ARL4A,
MMAA, RAB2B, PDE6H, BMS1, RAB11B, TGM2, RIT1, RHOV, GNAI1, ARL13B, FKBP4, SRPRB, TUBA3C, RAB6B, LANCL2, EEF1A1, RAB20, ARL11, IRGM, RAB12, ARL2, RAP2C, ARL5C, RAB30, RAP2A,
EEF1A2, TUBB2B, MIEF1, ERAS, NME3, GNA11, NKIRAS1, RAB10, RHOBTB2, GTPBP8, RAB42, TUBB1, PDE10A, GNAT3, TUBA1A, STING1, TUBB8, DRG1, RAB18, EIF2S3, SEPTIN8, GBP1, RHOBTB1, RAB23, CNGA1,
PCK2, EHD4, MFN2, GLUD1, GTPBP4, ARF6, GIMAP6, RAB40A, TUBB8B, SAMHD1, GLUD2, MTIF2, RALA, RAB27A, ARL6, GVINP1, ARL5A, DYNC1LI1, GNL3, RND2, AGAP3, RASL12, AGAP1, URGCP, RAB7B,
RAB40C, GBP4, ARHGEF5, GIMAP7, TUBA8, REM2, RAB3D, RAB4A, ATL2, RAB15, RND3, EHD1, RAB3B, SEPTIN11, SEPTIN12, OLA1, TUBB, RASD2, RAB28, CNGA4, RAB36, RAB9B, SEPTIN1, SEPHS1, GNA13,
EEF1A1P5, RAB38, RAB21, GNAZ, THG1L, RRAS, SEPTIN14, RAB19, GCH1, TUBG1, RAB39A, RASL11A, RHOJ, ARL4C, GNAI3, RAB14, PDE6G, IFT27, MTG2, RAB22A, LRRK2, NME2, RAB6A, TUBB4B, RAP1B,
HRAS, RASL10A, SEPTIN6, EHD3, GNA14, TUBA4A, DNM1, RAC2, RHEBL1, HSP90AA1, TUBA1B, RAB40AL, RND1, EIF2S3B, EEF2, RAB34, PRKG1, RIT2, TUBE1, RHEB, RABL3, RAB8B, SEPTIN4, EFTUD2, RRAGB,
UCP2, RAB9A, SEPTIN3, GBP3, RAB17, RRAS2, DNM3, DNM1P34, RHOU, PIP4K2B, GIMAP4, NRAS, RAB43, GUF1, RASEF, EEFSEC, TUBA4B, PDE2A, ERAL1, OPA1, GIMAP5, MPPED2, ARL8B, DIRAS3, ATL3,
TUBB2A, GTPBP3, DNM2, SRL, MTG1, TRIM23, GSPT2, UCP1, RANBP17, GIMAP8, RHOD, SEPTIN5, SEPTIN10, RAB27B, RAN, CNGA3, TUBB4A, CRACR2A, EHD2, ARL9, MFHAS1, MX2, RHOG, RHOA, RAB26,
GNAO1, RAB39B, ARF5, NOA1, ARL10, AGAP2, RRAD, RAP1BL, SEPTIN7, DNM1L, GNAI2, RAB1A, DIRAS2, RRAGC, DRG2, RAB3A, RRAGD, GTPBP10, PDE11A, RHOB, ARL14, TUFM, RAB37, GNAQ, REM1,
GIMAP2, ARL16, GNAL, RAB7A, ARFIP2, ARL13A, CNGB3, ARL15, GTPBP2, RAB33A, RABL2A, RAB1C, GNA15, GBP7, GBP5, RAB24, IRGC, GEM, TUBA1C, GIMD1, TUBA3E, RASD1, RHOT1, SCG5, RASL10B,
CNGB1, RHOF, RAB33B, RRAGA, ANXA6, RAB3C, GNAS, GTPBP6, ARF1, TUBAL3, RAC1, DIRAS1, RAB6D, NME1, EIF5B, ARL4D, GNL2, GNAT1, RAP2B, RIGI, RAB5B, GBP2, RAB44, GIMAP1, SRP54,
ARL17B, DNAJC27, GFM2, RAB5A, CNGA2, RHOQ, RAP1A, TUBB6, ARHGAP35, RAB1B, RAB6C, SEPTIN9, HBS1L, INSR, CPLANE2, TUBD1, MRAS, RAB2A, RASL11B, LSG1, SLC19A1, TUBB3, TUBG2, PDE5A, MFN1,
GBP6, GNA12, ARF4, CDC42, GTPBP1, RAB8A, PCK1, TUBA3D, ARL3, ARL8A, RALB, GNAT2, SAR1A, GNL3L, NKIRAS2, SUCLG2, RERG, RAC3, GFM1, RABL6, EFL1, RHOT2, RAB13, RHOC, RNF112,
RAB32, ARL5B, GSPT1, ARFRP1, RERGL
